Abnormal pancreatic duct morphology
Homo sapiens, Human Phenotype Ontology gene annotations

Any structural anomaly of the pancreatic duct, which is the tubular structure that collects exocrine pancreatic secretions and transports them to the duodenum.

Identifier: HP:0030992
Parent terms: is a Abnormal pancreas morphology

Genes with this phenotype in their diseases (5):
- CTRC (chymotrypsin C): Tropical pancreatitis (ORPHA:103918, frequent)
- FLNB (filamin B): Atelosteogenesis type I (ORPHA:1190, occasional)
- NEK8 (NIMA related kinase 8): Renal-hepatic-pancreatic dysplasia (ORPHA:294415, frequent)
- NPHP3 (nephrocystin 3): Renal-hepatic-pancreatic dysplasia (ORPHA:294415, frequent)
- SPINK1 (serine peptidase inhibitor Kazal type 1): Tropical pancreatitis (ORPHA:103918, frequent)
